Relations of Homo sapiens RRP36 in MSigDB transcription factor motif sets, through Pathway Commons

RRP36 has its expression controlled by ELK1; FOXF2; FOXJ1; HAND1; KLF12; MAZ; TFAP4.